Organism: Homo sapiens
Source: GeneSigDB
Tissue: Leukemia
Study organism: Human
Platform: Custom cDNA Array
Source paper: PMID 12890387, Table11

Genes (6):
PSMC2 SKP1 CCNB1 PSMD1 HNRNPC HSP90AA1

Signature: Leukemia_Wang03_06genes
Table 1. Up-Regulated Genes in NB4 cells
